Organism: Candida tropicalis MYA-3404
Source: Gene Ontology annotations
Aspect: molecular function
Evidence codes: IEA electronic annotation

Genes annotated directly (1):
- ALG7 (UDP-N-acetylglucosamine--dolichyl-phosphate N-acetylglucosaminephosphotransferase): enables, IEA

GO term: phospho-N-acetylmuramoyl-pentapeptide-transferase activity
Catalysis of the reaction: di-trans,octa-cis-undecaprenyl phosphate + UDP-N-acetyl-alpha-D-muramoyl-L-alanyl-gamma-D-glutamyl-L-lysyl-D-alanyl-D-alanine = Mur2Ac(oyl-L-Ala-gamma-D-Glu-L-Lys-D-Ala-D-Ala)-di-trans,octa-cis-undecaprenyl diphosphate + UMP.
Identifier: GO:0008963
Parent terms: is a phosphotransferase activity, for other substituted phosphate groups
